Phenotype: small molecule transport: decreased (lithium(1+))
Species: Saccharomyces cerevisiae S288C
Database: Saccharomyces Genome Database phenotype annotations
Parent terms: is a small molecule transport: decreased

Genes whose perturbation gives this phenotype (1):
- PTC1 (type 2C protein phosphatase PTC1): null, classical genetics, lithium chloride (100mM), cells loaded with 100 mM LiCl PMID:16956380
